Organism: Homo sapiens
Source: Harmonizome dataset GeneRIF Biological Term Annotations
Set type: biological term
Association: gene-biological term associations from literature-supported statements describing functions of genes
Measurement: association by literature curation

Genes (10):
- ABCB1 (ATP binding cassette subfamily B member 1)
- CYP2D6 (cytochrome P450 family 2 subfamily D member 6 (gene/pseudogene))
- DRD2 (dopamine receptor D2)
- HTR3A (5-hydroxytryptamine receptor 3A)
- HTR3B (5-hydroxytryptamine receptor 3B)
- HTR3C (5-hydroxytryptamine receptor 3C)
- HTR3D (5-hydroxytryptamine receptor 3D)
- OPRM1 (opioid receptor mu 1)
- TPH2 (tryptophan hydroxylase 2)
- TUBB3 (tubulin beta 3 class III)

Gene set: vomiting
Forceful ejection of the contents of the stomach through the mouth by means of a series of involuntary spasmic contractions. (Human Phenotype Ontology, HP_0002013)
